Transcription factor: Clock (clock circadian regulator) (part 1 of 3)
Species: Mus musculus
Database: UniBind robust binding sites
Method: ChIP-seq peaks with a well-placed motif match, within 1000 bases of a transcription start site; from most of the collection's experiments

Genes with a site, most supported first (8813):
Atp6v1h, Nucleolin, ENSMUSG00000073627, Per2, Prdx6, Mthfd1l, Fbxo30, ENSMUSG00000097007, Supv3l1, 4930507D05Rik, Ddt, Gatd3a, Mex3d, Klf16, Atp2b1, Cdk4, Ppia, Snora9, Snhg15, Npm1, Vdac1, Per1, ENSMUSG00000085578, 4833417C18Rik, Narf,
Klf11, Hif1a, Atxn3, Cdyl, Nr1d2, Gmfb, Pip4p1, Rcbtb1, Rnaseh2b, Rimoc1, Gm2093, Foxred2, Nup50, Rhebl1, ENSMUSG00000052414, Atf7, Atg3, Slc35a5, Tulp4, Clcn7, Gm17382, Cuta, Wdr4, Gm50103, Brd2,
Ehmt2, Abcf1, Mllt1, Ankrd12, Slc35a4, Apbb3, Rps6ka4, Macrod1, 2410080I02Rik, Smarca2, Erlin1, Gm37975, Cry2, Nat10, Rbm38, Eif5a2, 1700112D23Rik, Mbnl1, 1700113A16Rik, Ube2q1, 4632404H12Rik, Ciart, Adh5, Zzz3, Ccne2,
Atp6v0b, Zmym6, Khdrbs1, Fam76a, Dnajc16, Mthfr, Clcn6, A430005L14Rik, Gnai1, Pus7, Insig1, Lcorl, ENSMUSG00000105459, Ppat, Paics, Plbd2, Ywhag, ENSMUSG00000106237, Mepce, Aimp2, ENSMUSG00000079109, Tet3, Marchf8, Gm44957, Hnrnpf,
ENSMUSG00000042087, Cops7a, ENSMUSG00000065765, Bhlhe41, Ccdc9, Dgat2, Pgm2l1, Gm34821, Wee1, Eef2k, Ubfd1, Ears2, Gm21974, Vkorc1, Lamp1, Unc5d, Gm15890, Taf1c, Ntpcr, Tomm20, Ilf3, Nptn, U2surp, Gm28424, Ifrd2,
Gm16343, Fam50a, ENSMUSG00000097797, Lactb2, Jph1, Ptp4a1, Hs6st1, Gm42417, Rev1, Coq10b, ENSMUSG00000103030, Hspd1, Hspe1, Mars2, Nbeal1, Idh1, Pikfyve, Pnkd, Dnpep, Dis3l2, Ngef, Neu2, Hes6, Thap4, Atg4b,
Ralb, Gm27184, Tmem185b, Dbi, 3110009E18Rik, Insig2, Gm37174, Slc35f5, Rassf5, Slc41a1, Cdk18, Gm29629, Ppp1r15b, Gm26616, Optc, Cdc73, Lamc1, Glul, Teddm2, Mir8114, Tor1aip2, Rabgap1l, Mettl13, Creg1, Pou2f1,
Gm26665, Dusp12, Gm26620, Coq8a, Psen2, Parp1, Sde2, Ephx1, Rab3gap2, Eprs1, ENSMUSG00000097261, D730003I15Rik, Gm37650, Rmnd1, Dcph1, Enpp1, Cep57l1, Sesn1, Aifm2, Vps26a, Ddx50, Hnrnph3, Pbld2, Sirt1, Reep3,
Ado, Ccdc6, Gstt2, Derl3, Lss, Sumo3, Gm49325, Trappc10, Pdxk, Hacl2, Bsg, Gm25794, Ptbp1, E130317F20Rik, Dazap1, Mbd3, Mknk2, Apba3, Mrpl54, Tjp3, Hmg20b, Mir1191b, Nfic, Hcfc2, Slc41a2,
Nopchap1, Cry1, Hal, Amdhd1, Ccdc38, Gm48867, Csrp2, Krr1, Tbc1d15, Xpot, Gm47837, Ddit3, ENSMUSG00000092384, LOC139637967, Lrp1, Nab2, ENSMUSG00000040195, Rdh9, Pa2g4, Znrf3, Gm11963, Ogdh, Ppp4r3b, ENSMUSG00000085772, Mat2b,
Rnf145, Rnf130, Zfp354b, Fnip1, Larp1, Flcn, ENSMUSG00000087249, Tom1l2, Drc3, Gid4, Atpaf2, Shmt1, Tmem11, Usp22, Zswim7, Ttc19, Zkscan6, Ndel1, Senp3, Tnfsf13os, Nlgn2, Tmem256, Dvl2, Asgr2, Arrb2,
C1qbp, Spns2, Cluh, Myo18a, Pipox, Traf4, Tlcd1, Mir7653, Tmem97, Cdk5r1, Tada2a, Myo19, Pigw, Trim37, Gm11491, Rad51c, Tex14, ENSMUSG00000085972, Srsf1, Gm11508, Msi2, C030037D09Rik, Hlf, Tom1l1, Utp18,
Mbtd1, Nme2, Rsad1, Acsf2, Phospho1, Pnpo, Epop, Gm12359, Casc3, Rara, Odad4, Rnd2, G6pc3, Gna13, Gm11696, Gprc5c, Sumo2, Wbp2, Trim65, Acox1, Ten1, Cyth1, Usp36, Gaa, Mir1932,
Bahcc1, Pcyt2, Metrnl, Dnmt3aos, Ntsr2, Odc1, Ywhaq, Gm4419, Cys1, Id2, Adi1, Hbp1, Nampt, Snx13, Arl4a, Arl4aos, Ifrd1, Gm7008, Mir1938, Frmd6, ENSMUSG00000113900, L3hypdh, Dhrs7, Ppm1a, Zbtb1,
Zbtb25, Plekhg3, Mir5135, Fntb, Max, Susd6, Gm47941, Map3k9, ENSMUSG00000113303, Entpd5, Bbof1, Ccdc88c, Golga5, Lyset, Moap1, Papola, Yy1, Gm34220, Gm34667, Ankrd9, Mir203, Pacs2, Larp4b, Trim27, Hfe,
Rreb1, Ssr1, ENSMUSG00000100071, Gfod1, ENSMUSG00000097375, Spin1, Gadd45g, Gm37872, Nsd1, ENSMUSG00000021557, ENSMUSG00000114526, Zfp457, Fastkd3, Mtrr, Tent4a, Srd5a1, Nsun2, Mrpl36, Arrdc3, 9330111N05Rik, Gm4211, Cetn3, ENSMUSG00000097793, Jmy, Tnpo1,
Ccno, Il3ra, Anxa7, Tasor, Bap1, Phf7, Ankrd28, Ercc6, Mapk8, Glud1, Shld2, Styx, Gnpnat1, Naa30, Ppp1r3e, Dcaf11, ENSMUSG00000053588, Sap18, Mir3077, Fdft1, Neil2, Rhobtb2, ENSMUSG00000114446, Sorbs3, Polr3d,
Mir320, Xpo7, Lrrc63, Lcp1, Akap11, Dgkh, Tdrd3, Cln5, Mir17hg, Gpr180, Ipo5, Ggact, 4930594M22Rik, Tmtc4, Nup155, Prlr, Otulin, Mtdh, Atp6v1c1, Slc25a32, Dcaf13, Fam91a1, Mtss1, Pvt1, ENSMUSG00000098998,
Ndrg1, ENSMUSG00000091412, ENSMUSG00000093387, Hsf1, Bop1, Adck5, Gpt, Gcat, Pla2g6, Cbx7, Rangap1, Tef, Gm17597, Polr3h, Pmm1, Ccdc134, Ndufa6, ENSMUSG00000075511, Ppara, Gramd4, Pim3, Arsa, Yaf2, Prickle1, Pus7l,
Irak4, Kansl2, Lmbr1l, Lima1, Gm49494, Fignl2, Acvr1b, Eif4b, Tns2, Csad, Cbx5, Hnrnpa1, Naa60, Gm20695, Ubald1, Anks3, Dnaaf8, Hapstr1, Rrn3, Slc25a1, Eif4g1, Clcn2, Dnajb11, Tbccd1, Fetub,
Il1rap, 4632428C04Rik, Hes1, ENSMUSG00000087605, Gm49736, Slc49a4, Hspbap1, Lrrc58, Zdhhc23, Naa50, Gbe1, Cryzl1, Setd4, Dop1b, Vps26c, Ripk4, Mpc1, Igf2r, ENSMUSG00000089525, Sod2, Tcte2, Afdn, Gm49936, ENSMUSG00000116718, Riok2,
Gm53028, Amdhd2, Tedc2, Ube2i, Dusp1, Crebrf, Phf1, Gm49773, Hmga1, Gm49774, Nudt3, Gm49741, Fkbp5, Brpf3, Btbd9, Gm50240, Slc37a1, Cbs, Gm49999, Sik1, ENSMUSG00000097305, Angptl4, H2-DMa, C4b, Vars1,
2310061I04Rik, Gm16279, Slc29a1, Gtpbp2, Pex39, Taf8, Tfeb, Rab5a, Sult1c2, Plin5, Zbtb14, Tgif1, Spdyaos, Ypel5, Birc6, Zfp36l2, Gm30117, Mcfd2, Ttc7, 4833418N02Rik, Foxn2, Arhgap12, Taf4b, Hspa9, Sil1,
Gm50149, Matr3, Nr3c1, Slc26a2, Afg3l2, Acaa2, ENSMUSG00000088689, Gm23119, Zbtb7c, Slc66a2, Gm37216, Cndp2, Tesmin, 1810055G02Rik, Kdm2a, Pcx, Rbm4b, Ctsf, Eif1ad, Banf1, Ccdc85b, Pola2, Ehd1, Gm14963, Esrra,
Ppp1r14b, Atl3, Ddb1, Tkfc, Vwce, Vps13a, ENSMUSG00000046388, Tmc1, Klf9, Slc16a12, Pcgf5, Gm47735, Ppp1r3c, Slc35g1, Pik3ap1, Lcor, Frat2, Mms19, Ubtd1, Avpi1, Hps1, Gm16244, ENSMUSG00000025194, Ldb1, Nolc1,
Elovl3, As3mt, Cnnm2, Pdcd11, Atp5mk, Mxi1, Shtn1, Nanos1, Rpp38, Meig1, Dclre1c, Mir297a-3, Mir297a-4, Mir466l, Mir669i, ENSMUSG00000080686, Hacd1, Camsap1, Inpp5e, Vav2, Wdr5, Tsc1, Odf2, Set, Tbc1d13,
Nup188, Dolk, Ass1, Fpgs, Wdr38, ENSMUSG00000085755, Nr4a2, Upp2, Wdsub1, Cobll1, ENSMUSG00000086881, Cers6, Pdk1, Ola1, Plekha3, Mtch2, Prrg4, Them7, Chac1, Ino80, Zfp106, ENSMUSG00000065083, Pdia3, Catsper2, Serf2,
Sord, Shc4, Eid1, Trpm7, Zc3h6, Gm10762, Slc20a1, Gm56350, Adissp, ENSMUSG00000087405, Macrod2, Snx5, Mgme1, Sox12, Cbfa2t2, Mmp24os1, Eif6, Gm16098, Phf20, Snhg17, Srsf6, Hnf4aos, Pard6b, Bmp7, Rae1,
Stx16, Lsm14b, Hrh3, Osbpl2, Slc17a9, Hey1, Zbtb10, Sec62, ENSMUSG00000097786, Gm29135, Afg2a, Nudt6, Pgrmc2, Jade1, ENSMUSG00000103843, Elf2, Siah2, 4930593A02Rik, Mir8120, Mfsd1, Nmd3, Tmem131l, Lrba, Hdgf, Mef2d,
Efna1, Zbtb7b, Ltap1, Ubap2l, Gm53012, Selenbp1, Ca14, Rnf115, Polr3c, Wars2, Slc16a1, Gstm1, Cnn3, Usp53, Alpk1, Fam241a, Gar1, Metap1, Pkn2, Gm43646, 9530052C20Rik, Znhit6, Syde2, Gm43573, Fubp1,
Dnajb4, 1810013D15Rik, Cth, Plag1, Chchd7, Ndufaf4, Pnrc1, Zfp292, Nfx1, Atosb, ENSMUSG00000096974, Slc25a51, Shb, Trmo, Susd1, Tle1, C630043F03Rik, Kdm4c, ENSMUSG00000085482, Nfib, Ttc39b, Plin2, ENSMUSG00000085710, Pcsk9, Coa7,
Cc2d1b, Gm12743, Zfyve9, Faf1, Mknk1, Elovl1, Ppcs, Zmynd12, Ctps1, Pabpc4, Rragc, Gm12905, Utp11, Stk40, Rbbp4, Zbtb8os, Ptp4a2, Tmem222, Hmgn2, Cep85, Maco1, Mrto4, Emc1, Rcc2, Gm13074,
Efhd2, Gm29367, Tmem201, Gm9768, Pex10, Gnb1, Slc4a2, Paxip1, Gm26608, Rnf32, Agbl5, Slc5a6, Atraid, Msx1, Cpeb2, Qdpr, Pgcka1, Smim14, Gm43552, ENSMUSG00000107195, Rasl11b, Srp72, Hopx, ENSMUSG00000087541, Rufy3,
Albfm1, Rassf6, Bmp2k, Gm9484, Nudt9, Gm43545, Lrrc8d, Gm26692, ENSMUSG00000105421, Tmem175, Gak, Idua, Pitpnb, ENSMUSG00000099219, Gm27680, 2900026A02Rik, Ung, Sppl3, ENSMUSG00000094377, ENSMUSG00000096243, Srrm4, Atxn2, Sh2b3, Fam216a, Gpn3,
Kdm2b, Gm38102, Vps33a, Tmed2, Ran, Gtf2ird2, Bcl7b, Hspb1, Gpr146, Chlsn, Mafk, Snx8, Ap5z1, Usp42, Bri3, Cdk8, Gm42791, 5930430L01Rik, Hmgb1, Slc25a13, Met, Hilpda, ENSMUSG00000060411, Luc7l2, 2010310C07Rik,
Pdia4, Repin1, Gm44965, Pals2, Fkbp9, Nt5c3, Vmn1r4, Pcbp1, 1600020E01Rik, Mgll, ENSMUSG00000097730, Tpra1, ENSMUSG00000089781, Nup210, Hdac11, Tmem43, Chchd4, Gm45218, Gm45217, Slc6a6, Rybp, ENSMUSG00000055818, Nop2, ENSMUSG00000056771, Hebp1,
Slco1a7, Kras, Gm15706, Gm44086, Rps9, Leng9, Gm20715, Napa, Bbc3, Arhgap35, Gm44589, Apoc2, Zfp428, Zfp526, Dedd2, Erf, Cic, Dmac2, Blvrb, Sertad1, Fbxo17, Dpf1, Syne4, Usf2, Gm12758,
ENSMUSG00000086526, Lrp3, Uri1, 2610021A01Rik, 1700028J19Rik, 2410002F23Rik, Gm28496, Emc10, Garin5a, Rps11, Bax, Fgf21, Ldha, Fancf, 1810008I18Rik, Selenos, Gm45081, Chsy1, Arrdc4, Gm44946, Nr2f2, Cpeb1, Picalm, 2310010J17Rik, Ddias,
Prcp, Coa4, Mrpl48, Xntrpc, Rnf121, Xndc1, Gga2, Rbbp6, ENSMUSG00000108452, Gm17136, Sbk1, Dctpp1, Itgal, Srcap, 1700008J07Rik, Bnip3, Or13s1-ps1, Gm45299, Slc25a22, Rplp2, Tspan4, Mrpl23, Fadd, Mcoln1, Map2k7,
Gm49320, Gm7461, Gm6410, Gm45044, F10, Tfdp1, Atp7b, Alg11, Adam9, Tm2d2, Lsm1, Bag4, Dlc1, Slc7a2, Sorbs2, Lrp2bp, Ankrd37, Acsl1, Dctd, Sap30, Galnt7, ENSMUSG00000110289, Clcn3, ENSMUSG00000045746, Tmem192,
Gm45242, Crtc1, Kxd1, Eps15l1, Gm45779, Slc35e1, ENSMUSG00000097000, Rasd2, Ddx39a, Prkaca, Gm37352, Nfix, Junb, Gm6658, Ces1e, Mt1, Hsf4, Matcap1, ENSMUSG00000110611, Esrp2, 1810019D21Rik, Pdf, Cyb5b, Atmin, Hsd17b2,
Dnaaf1, Hsdl1, A330074K22Rik, Fbxo31, Snai3, Taf5l, Tsnax, Tarbp1, Cep295, Icam1, Fdx2, Gm49373, Ecsit, Tbcel, Bcl9l, Tmem25, Gm48702, Usp28, Sik2, Cul5, Gm16124, Dmxl2, Adpgk, Hexa, Myo9a,
Senp8, ENSMUSG00000094201, Hacd3, Rbpms2, Dapk2, Aph1c, Gm17098, Mindy2, Gm10642, Atosa, Myo5a, Mapk6, 4933433G15Rik, Paqr9, Nck1, Stag1, Cdv3, Dusp7, Parp3, Rrp9, Rbm15b, Rassf1, Usp4, Nme6, ENSMUSG00000070282,
Map4, Gpd1l, Stt3b, Acvr2b, Csrnp1, ENSMUSG00000111639, Ppp2r3d, Pim2, Lonrf3, Cul4b, Amer1, Lypla1, Gm37988, Adhfe1, ENSMUSG00000079671, Prex2, Gm28095, Ogfrl1, Uggt1, Il1r1, Mrps9, ENSMUSG00000041878, Tgfbrap1, Gm17767, Nab1,
Stk17b, Cyp20a1, Atic, Cnppd1, Retreg2, Irs1, Hdac4, Ing5, Pam, Steap3, Actr3, Dars1, Pfkfb2, Gm29427, Ube2t, Gpr25, Gm26781, Ddx59, 9230116N13Rik, Zfp281, Platr23, Uchl5, Ro60, Gm29170, Ivns1abp,
ENSMUSG00000100954, Fmo1, Slc19a2, Sft2d2, Adcy10, Hsd17b7, 3110045C21Rik, ENSMUSG00000053925, Pfdn2, Nit1, Cox20, ENSMUSG00000086350, Tfb2m, Cnst, Ahctf1, Degs1, Tgfb2, Gm29491, Smyd2, Lpgat1, Gm38118, Cnksr3, Utrn, Cited2, Tspyl1,
Mfsd4b3-ps, Ddo, ENSMUSG00000090708, Armc2, 1700016J18Rik, Prep, Gopc, Nus1, Lims1, Sgpl1, Ppa1, Nrbf2, Cabin1, Slc19a1, Lrrc3, Cfap410, Cbarp, Fam174c, Gamt, Ap3d1, Thop1, Zfr2, Tle6, ENSMUSG00000112110, Uqcc6,
Tcp11l2, Polr3b, ENSMUSG00000097309, ENSMUSG00000089451, Fbxo7, ENSMUSG00000097692, Hsp90b1, ENSMUSG00000092686, Eea1, Cpm, Mirlet7i, ENSMUSG00000112237, Castor1, Kremen1, Urgcp, Ube2d-ps, Hus1, Sanbr, Rhbdf1, Jade2, Hspa4, Aff4, Slc36a1, Iba57, Pld6,
Pemt, Gm12265, Top3a, Smcr8, Natd1, Akap10, Eif4a1, Eif5a, Dhx33, Smtnl2, Wdr81, Myo1c, Dhrs13, Dhrs13os, Bltp2, Wsb1, Pex12, Aatf, Dhrs11, 4930502E09Rik, ENSMUSG00000098943, ENSMUSG00000105025, ENSMUSG00000099291, ENSMUSG00000104856, Akap1,
Nme1, Nme1-nme2, Tob1, Luc7l3, Ankrd40, Pdk2, Cdk5rap3, D030028A08Rik, Psmb3, Naglu, Psme3, Gm11618, Dusp3, Cfap97d1, Atxn7l3, Tanc2, Amz2, Arsg, Abca8b, Map2k6, Nat9, Slc38a12, Nt5c, Srsf2, Tnrc6c,
Cbx8, Gm11752, Sgsh, Slc26a11, Faap100, P4hb, Mafg, Fasn, Ogfod3, Hexd, Gm48076, Laptm4a, Lpin1, Rock2, Gm22748, Sypl1, 4933406C10Rik, Atxn7l1, Dtd2, Mipol1, Mia2, Sav1, Dhrs7l, Erh, Slc39a9,
ENSMUSG00000113475, Acot3, Aldh6a1, Lin52, Acyp1, Ttll5, Erg28, Gm10433, Gm48296, Calm1, Ttc7b, Itpk1, Syne3, Cyp46a1, Ppp1r13b, Akr1c14, Slc17a3, Eci2, Txndc5, Gcnt2, Tmem170b, Mcur1, Jarid2, Iars1, Cks2,
Rnf44, Mxd3, Hnrnpk, Rmi1, ENSMUSG00000102282, Ercc6l2, Ctsl, Cdk20, ENSMUSG00000113696, Slc12a7, Rhobtb3, Gpr150, Polr3g, Mblac2, Ccnh, Ankra2, Utp15, Mccc2, Cdk7, Gm54655, Srek1, Nln, Sgtb, Adamts6, Mtrex,
Dhx29, Arl15, Pelo, Zbtb35, Gm48860, Saysd1, Chchd1, ENSMUSG00000097577, Adk, Lrmda, Polr3a, Sfmbt1, Pbrm1, Gnl3, Uqcc5, Nt5dc2, Ncoa4, Samd4, ENSMUSG00000115100, Parp2, Rpph1, Rnase10, Gm49076, Sacs, Ints6,
Dock5, Dock9, Tars1, Retreg1, Ropn1l, Gm49208, Cpq, Ywhaz, Ubr5, Gm49312, Klf10, Azin1, Gm49077, Sybu, Rbfox2, Eif3d, Triobp, Maff, Atf4, Sack1f, Xrcc6, Desi1, Trmu, Gm49548, Smagp,
Slc61a1, Nmral1, Nagpa, Alg1, Bfar, Pphln1-ps1, Mpv17l, Comt, Txnrd2, Klhl24, Eif2b5, Alg3, Eef1akmt4, Eef1ece2, Vps8, Tmem41a, Gm26569, Dlg1, Kpna1, ENSMUSG00000086324, Usf3, Plcxd2, Nxpe3, Riox2, Crybg3,
D16Ertd472e, Urb1, Mir802, Dyrk1a, Zbtb21, Synj2, Pdcd2, Ift140, Cramp1, Telo2, Stub1, Wfikkn1, Capn15, 1700022N22Rik, Nme4, Rpl10a, Gm49889, Akap8, Akap8l, Zfp871, ENSMUSG00000091968, Atf6b, Gnl1, Prr3, Vegfa,
Dnph1, Tomm6, Tomm6os, Plcl2, Tbc1d5, Yju2, Gm16712, Plin4, Mydgf, Kdm4b, Ptprs, Lonp1, Nrtn, Clpp, Gtf2f1, ENSMUSG00000109739, Ralbp1, Strn, Pkdcc, Thada, ENSMUSG00000117361, Bambi, ENSMUSG00000063087, Cables1, Mir1901,
ENSMUSG00000097440, Rmc1, Ttc39c, Gm50063, ENSMUSG00000117573, Osbpl1a, Aqp4, Dsc2, Rnf138, Galnt1, Wdr36, Snhg4, Slc23a1, Gnpda1, Snx2, Lmnb1, Slc12a2, Isoc1, Atp8b1, Rnmt, Mims1, Poli, Smad2, Pias2, Naa12,
Txnl4a, Ctdp1, 4930592I03Rik, Ptgr3, Rela, Rab3il1, Ccdc86, Ostf1, Nmrk1, Carnmt1, Ak3, Rcl1, A930007I19Rik, Hectd2, Btaf1, Rbp4, Cpn1, Slf2, Pprc1, Gsto1, Pdcd4, Mir6715, Pfkfb3, Il15ra, Ehmt1,
Arrdc1, Pnpla7, Mrpl41, Ddx31, Gtf3c4, Spout1, Crat, Ptpa, Bbln, Eeig1, Zbtb43, Ttll11, Strbp, Qtman, Rif1, Tanc1, Marchf7, Tlk1, Cdca7, Nfe2l2, Zdhhc5, Fnbp4, Arfgap2, A930018P22Rik, Depdc7,
Bbox1, Knstrn, Slc30a4, Zc3h8, Tasp1, Xrn2, E2f1, Epb41l1, Dlgap4, 4930405A21Rik, Slpi, Snai1, Aurka, Cstf1, Dnajc5, Tbl1xr1, Gm43672, Naaladl2, Bbs7, Spry1, Gm42922, Platr4, Noct, 1700007F19Rik, ENSMUSG00000104586,
Slc33a1, Tiparp, 4931440P22Rik, Fnip2, 4930589L23Rik, Fgg, ENSMUSG00000102595, Scamp3, Prpf3, Gm26594, Txnip, Polr3gl, Acp6, Trim45, Rsbn1, Ampd2, Tlcd4, F3, Gm43823, ENSMUSG00000057359, Mir760, ENSMUSG00000105057, Bcar3, Elovl6, Gm35986,
Cisd2, Adh1, Ca8, Asph, ENSMUSG00000092724, Tzmp1, Topors, Galt, Dnajb5, Zbtb5, 1700055D18Rik, Mllt3, Gm12631, Focad, Usp1, Mycbp, Thrap3, Ago3, Ak2, Map3k6, Tmem50a, Camk2n1, Prdm2, Exosc10, Srm,
Slc25a33, Per3, Camta1, Acot7, Ski, Faap20, Nadk, Atad3a, Atad3aos, Gm16008, Noc2l, Krit1, Ankib1, Rundc3b, Fam185a, Ccdc146, Reln, Klhl7, Abcf2, Rheb, Gm43852, Mxd4, Fam193a, Tnip2, Zbtb49,
Lyar, Bod1l, Gm43020, Lap3, Tbc1d1, Atp10d, Rest, Grsf1, Mob1b, Cxcl1, Gm19619, Naaa, Sdad1, Hnrnpd, Sec31a, Slc26a1, ENSMUSG00000106191, Lhfpl7, Triap1, Gatc, Spring1, Rnft2, P2rx4, Tmem120b, Hip1r,
Gm37939, Pitpnm2, Mphosph9, Mtrfr, Sbno1, ENSMUSG00000099144, ENSMUSG00000104932, Chchd2l2, Vkorc1l1, Tpst1, Wbscr25, Abhd11, Gm43372, Sh2b2, Serpine1, Trip6, Tecpr1, Gm43267, Urad, Gm15408, Hsph1, Gm4876, Ing3, Snd1, Gm37728,
Akr1b1, Zyx, Zfp783, Znrf2, Kbtbd2, ENSMUSG00000108080, Pyurf, Rpia, Kdm3a, ENSMUSG00000108371, Usp39, Mat2a, Particl, Mthfd2, Gm43890, Smyd5, Nat8f2, Cnbp, ENSMUSG00000107798, Zxdc, ENSMUSG00000045095, ENSMUSG00000098674, Tatdn2, Washc2, 9530062K07Rik,
Cecr2, Slc6a13, Atf7ip, Gm44140, Dera, Aebp2, Pyroxd1, Sinhcaf, ENSMUSG00000085355, Zfp524, Fiz1, Gm44973, U2af2, Gm45133, Epn1, Zfp28, Dact3, 9330104G04Rik, Meiosin, Opa3, Fosb, Zfp296, Apoc4, Apoc2l, Smg9,
Gm50480, Egln2, Snrpa, Actmap, Dyrk1b, Yif1b, Nfkbid, Pepd, Gm35611, Zfp141, Atf5, ENSMUSG00000074141, Nup62, Nomo1, Trpm1, Tars3, Asb7, Lins1, Adamts17, Mef2a, Gm44686, Polg, ENSMUSG00000108599, Fzd4, Tmem126a,
Gm44907, Aqp11, Uvrag, Gm45185, Gm15635, Lipt2, Lamtor1, Tomt, Ppfibp2, Il4ra, Armc5, Zfp696, Tial1, Gm32816, Fam53b, Mgmt, Glrx3, Echs1, Taldo1, Ctsd, Insr, Irs2, Gm15348, Mcph1, Agpat5,
Ddhd2, Gm17484, Rab11fip1, Gsr, Ppp1r3b, Gm45469, Mtmr7, Cyp4v3, Gm45253, Tenm3, Colgalt1, Klf2, Tom1, Gm45822, Hmox1, Mmaa, ENSMUSG00000097174, Tecr, Pkn1, Samd1, Dhps, Gpt2, Tent4b, Nlrc5, ENSMUSG00000097194,
Cfap20, Got2, Pdp2, Nutf2, ENSMUSG00000110586, Chtf8, Utp4, Derpc, Slc7a5, ENSMUSG00000074052, Piezo1, Egln1, Yap1, Arhgap42, Bkgd, Smco4, Icam5, Mir1900, Pde4a, Smarca4, Ldlr, ENSMUSG00000097155, Zfp653, Gm16845, Gm49318,
Dcps, Hspa8, Sc5d, Oaf, C2cd2l, Mir7085, Ube2q2, Nrg4, Etfa, Cln6, Map2k5, Sltm, Gm47430, Irak1bp1, Ube3d, Syncrip, 9330159M07Rik, Gm26611, Atr, 1700065D16Rik, Nmnat3, Acy1, Abhd14b, Abhd14a, Ip6k1,
4930535L15Rik, Gpx1, Gm37401, Cdc25a, Scap, Nradd, Gm36251, Gorasp1, Ttc21a, Eif1b, D830035M03Rik, Rpl14, Nktr, Mid1ip1, Cask, Maoa, Zdhhc9, Utp14a, ENSMUSG00000015290, Slc10a3, Morf4l2, BC065397, Xkr9, Lipt1, Mrpl30,
Mitd1, Uxs1, Nabp1, Sf3b1, Klf7, Xrcc5, Arpc2, Cyp27a1, Ankzf1, Atg9a, Farsb, Dgkd, Gm19582, Rab17, Rnpepl1, 5033417F24Rik, Capn10, Mterf4, Gm28535, Hdlbp, Septin2, Sept2, Farp2, Gm29454, Tmem37,
Ddx18, Ubxn4, Slc45a3, Gm29103, Nuak2, Zbed6, Zc3h11a, Adipor1, Serpinc1, Ildr2, Pogk, Nos1ap, ENSMUSG00000073486, Tmem63a, ENSMUSG00000102234, Susd4, Gm2061, Traf5, Gm26879, Hhat, A130010J15Rik, Heca, Map3k5, Rps12, Tpd52l1,
Hdac2, ENSMUSG00000111055, Slc60a2b, ENSMUSG00000097890, Amd1, Cd164, Bend3, Atg5, Ascc3, Hsf2, 4930467K11Rik, Ddit4, Ccar1, Arid5b, Cabcoco1, Rhobtb1, Gnaz, Upb1, Gm35721, Adarb1, Agpat3, Rnf126, Csnk1g2, Sf3a2, Plekhj1,
Pias4, Pip5k1c, Tle5, Washc4, Fgd6, Vezt, Gm49628, Ube2n, ENSMUSG00000111923, Thap2, Tbc1d30, Gm48435, Rassf3, Tbk1, Rxylt1, Lrig3, Tsfm, Ptges3, Stat2, Pes1, ENSMUSG00000086839, Purb, Gm11992, Sun3, Lgalsl,
Nprl3, Ubtd2, Nudcd2, Hmmr, Tbc1d9b, Canx, Phykpl, Sec24a, Ube2b, Gm12204, Leap2, Rad50, Slc22a4, Rnf187, Trim17, H2ac25, H2bc26, ENSMUSG00000106175, Rai1, Alkbh5, Dhrs7b, ENSMUSG00000083212, Ubb, ENSMUSG00000087120, Rangrf,
Med11, Rabep1, Dph1, Dbil5, Gemin4, Ankrd13b, Rab34, Vtn, Suz12, Synrg, Mrm1, Scpep1, Zfp652, Zfp652os, Npepps, Gm11592, Eif1, Ccdc43, Dcakd, Kpna2, Axin2, Slc16a6, Ttyh2, ENSMUSG00000085548, Ccdc40,
Tbc1d16, Slc25a10, ENSMUSG00000086929, ENSMUSG00000084983, Rab10, Asxl2, 1110002L01Rik, Dnmt3a, Ldah, ENSMUSG00000112694, Smc6, Gen1, Bcap29, Bzw2, Ankmy2, Dock4, Zfp277, Immp2l, Dnajb9, Mir5627, Strn3, Ap4s1, Arhgap5, Prps1l3, Fbxo33,
Atl1, Map4k5, Pygl, Arid4a, 3110056K07Rik, Tomm20l, ENSMUSG00000113143, Wdr89, Fut8, ENSMUSG00000112150, Rad51b, Zfyve26, ENSMUSG00000097729, Psen1, Gm40474, Mideas, Zc2hc1c, Cipc, Foxn3, Rps6ka5, Ppp4r3a, D130020L05Rik, Glrx5, ENSMUSG00000113722, Ppp2r5c,
Hsp90aa1, Cdc42bpb, Eif5, Trmt61a, Gm15996, Inf2, Akt1, ENSMUSG00000103898, Net1, H4c8, Gm11335, E2f3, Wrnip1, D930007J09Rik, Slc22a23, Pxdc1, Gm15908, Eef1e1, Smim13, Sirt5, Cenpp, Nol8, Sfxn1, Zfp708, Zfp874b,
Gm47469, Homer1, Fcho2, Marveld2, Nim1k, ENSMUSG00000114369, Pdhb, Acox2, Ptprg, Ap3m1, Comtd1, A430057M04Rik, Gm32307, Ppif, Appl1, Arhgef3, Nek4, Arhgap22, Wapl, ENSMUSG00000115007, Txndc16, Gpr137c, Ddhd1, Mir5131, Atg14,
Osgep, Apex1, Nup58, Dleu2, Gm37820, Slc39a14, Rcbtb2, Rb1, Lrch1, Cog3, Lmo7, Mycbp2, Tm9sf2, ENSMUSG00000085615, Ttc33, ENSMUSG00000087532, Rictor, Lifr, Ank, Laptm4b, Gm34529, Zfp706, Gm26766, Mal2, A1bg,
Cyrib, Chrac1, ENSMUSG00000115332, C030006K11Rik, Card10, Josd1, Gtpbp1, Tnrc6b, Gm49512, Xpnpep3, St13, Srebf2, Gm49419, Arfgap3, 5031439G07Rik, Siral2, Zbed4, Plxnb2, Dennd6b, Scaf11, Slc38a2, Fkbp11, Tuba1b, ENSMUSG00000116223, Nr4a1,
Atp5mc2, Mir688, Zfp263, Glyr1, Ubn1, Pmm2, Tmem186, Crkl, Thap7, Gm49785, ENSMUSG00000116777, Ahsg, Kng2, St6gal1, BC106179, Lpp, Atp13a3, Acap2, Gm46560, Tnk2, Itgb5, Pla1a, Adprh, ENSMUSG00000097576, 4932412D23Rik,
Gm19522, Ccdc191, Qtrt2, Cd47, Usp16, Sod1, Tmem50b, Donson, Gm10785, ENSMUSG00000116846, Brwd1, ENSMUSG00000117289, Serac1, Gtf2h5, Qki, Slc22a1, Acat2, Tbc1d24, Ccnf, Pgp, Meiob, Igfals, Bnip1, Kifc5b, Itpr3,
Rps10, ENSMUSG00000087387, Gm49804, ENSMUSG00000085846, Hnrnpm, Ndufa7, Rps28, Kifc1, Tnxb, Cfb, C2, Zbtb12, Slc35b2, 1600014C23Rik, F630040K05Rik, Gnmt, Cnpy3, Ccnd3, Mpnd, Ubxn6, Ticam1, Rpl36, Ndufa11, Vmac, C3,
Trip10, Vapa, ENSMUSG00000117335, Gm20703, Lpin2, Memo1, Spast, Fam98a, Atl2, Srsf7, Ttc39d, Zfp438, Thoc1, Usp14, Mapre2, Fhod3, ENSMUSG00000054745, Map3k2, Diaph1, Hdac3, Rell2, Arhgap26, Tcerg1, Rps14, Seh1l,
Gm26910, Smad4, ENSMUSG00000117767, Ark2c, Hsbp1l1, Timm21, Fbxo15, Lrp5, Chka, Gstp1, Rad9a, Gm30082, Snx32, Ap5b1, Prdx5, Trmt112, Fkbp2, Vegfb, Otub1, Myrf, Tmem109, Gm50136, Ric1, Sgms1, Sgms1os1,
Pank1, Hhex, Gm38345, Exoc6, Hoga1, Got1, 4930449E18Rik, Fhip2a, B230217O12Rik, Atrnl1, Dnajc1, Bmi1, Otud1, Pdss1, ENSMUSG00000069136, Psd4, Zmynd19, Tmem250, Lrrc8a, ENSMUSG00000100747, Ttc16, Ptrh1, Stom, Acvr1, Gm13632,
Hat1, Itga6, Map3k20, Gpr155, ENSMUSG00000087176, Atf2, Agps, Hipk3, Dph6, Gm13972, Bahd1, Rmdn3, Gchfr, Shf, Spata5l1, Dtwd1, Fam227b, Dusp2, Nop56, Snord110, Vps16, Pced1a, Smox, Gpcpd1, Btbd3,
Dstn, Foxa2, Pofut1, Plagl2, Trpc4ap, Spag4, Plcg1, Oser1, ENSMUSG00000099632, Ube2c, ENSMUSG00000086453, Arfgef2, Ptpn1, Snx16, Gyg1, Zfp639, Abhd18, 6430590A07Rik, 4930577N17Rik, Rnf13, Ccnl1, Gm37305, Ppm1l, Golim4, Tmem144,
Trim2, Pmf1, Slc25a44, Snapin, Pogz, Mir8099-1, Bola1, ENSMUSG00000097041, Atp1a1, Trmt13, ENSMUSG00000104902, Fabp2, Cyp2u1, ENSMUSG00000097761, Slc39a8, Rap1gds1, Gm43445, Sh3glb1, Zranb2, ENSMUSG00000105834, Trp53inp1, Tmem64, Osgin2, Ankrd6, Aco1,
Sigmar1, Rusc2, Ccdc107, Rmrp, Abca1, Klf4, Tmem268, Fggy, Hook1, 9530080O11Rik, Nfia, Ak4, C8b, Usp24, Txndc12, Btf3l4, Faah, Ybx1, Mfsd2a, ENSMUSG00000086443, ENSMUSG00000086153, Phc2, Zfp362, Snord85, Snora16a,
Snhg12, ENSMUSG00000105911, Smpdl3b, Ppp1r8, Ahdc1, Stmn1, ENSMUSG00000092812, Alpl, Vps13d, Zfp933, Spsb1, Nol9, Tas1r1, Rer1, Morn1, Prkcz, Gabrd, Acap3, Pusl1, Sdf4, B3galt6, Akap9, ENSMUSG00000114430, 5031425E22Rik, Srpk2,
Prkag2, 2900005J15Rik, Galnt11, ENSMUSG00000054116, Ube3c, Ctbp1, Nop14, Grk4, D5Ertd579e, Commd8, Scfd2, Lin54, ENSMUSG00000088742, Tgfbr3, Golga3, ENSMUSG00000086247, Acacb, Mlec, Rbm19, Trafd1, Gm42020, Tmem116, Erp29, Acad10, Brap,
Pptc7, Atp2a2, Bcl7a, ENSMUSG00000087336, Gm37415, Asl, Crcp, Eif4h, Tbl2, Tmem120a, Slc12a9, Get4, Eif3b, Gm42504, Gtf3a, Pan3, Pds5b, ENSMUSG00000097321, Vps50, Pon2, Mios, Capza2, St7, ENSMUSG00000098567, ENSMUSG00000098874,
Cadps2, ENSMUSG00000043340, Gm42547, Tmem209, Ssmem1, Fmc1, Rmnd5a, Immt, Gm44771, Anxa4, Irak2, Gm43863, C1rl, Ltbr, Plekhg6, Fkbp4, Gm10069, Ybx3, Crebl2, Lockd, H2aj, ENSMUSG00000105415, Pik3c2g, 5330439B14Rik, Gm43909,
Med21, Etfbkmt, Leng8, D030047H15Rik, Ppp6r1, Gm44878, Zfp667, Clcn4, Mir5620, Trim28, Zc3h4, Calm3, Irf2bp1, Fbxo46, Apoc1, Rps19, Lipe, Mir3569, ENSMUSG00000097750, Kctd15, ENSMUSG00000097509, Ccne1, Fcgrt, Rpl13a, ENSMUSG00000076036,
0610005C13Rik, Gtf2h1, Hps5, Tmem86a, Gm45474, Prmt3, Ube3a, Chrna7, Pcsk6, Gm20684, Aen, Zfp710, Gm44951, Idh2, Sema4b, Cib1, Gdpgp1, Rccd1, Homer2, Nars2, C230038L03Rik, Usp35, Kctd21, Gm18943, Fchsd2,
Gm45548, ENSMUSG00000110195, Pgap2, Nup98, Rrp8, Ilk, Akip1, Ipo7, Sbf2, Mical2, Acsm5, Tufm, Kctd13, Maz, 2310057M21Rik, Lhpp, Uros, Bccip, Cyp2e1, F7, Cul4a, Pcid2, Rasa3, Coprs, Slc25a15,
1810012K16Rik, Nsd3, Trmt9b, Mtus1, F11, Rwdd4a, Trappc11, Slc25a42, Armc6, Sugp2, Pgpep1, Lsm4, Arrdc2, Pgls, Calr3, 1700030K09Rik, Smarca5, Il15, Asf1b, Gm10644, Rnaseh2a, Prdx2, Thsd8, Hook2, 4921524J17Rik,
1700051O22Rik, Chd9, Gm45427, Crnde, Mt2, Gm45774, Psmb10, Vac14, Pdpr, ENSMUSG00000084808, Gcsh, Mlycd, Gse1, Irf8, Klhdc4, ENSMUSG00000077421, 2310022B05Rik, Fsaf1, Gnpat, Birc2, Gm47079, Raver1, ENSMUSG00000086016, ENSMUSG00000111497, Carm1,
Acp5, Zbtb44, ENSMUSG00000111673, Prdm10, 4930517E14Rik, St3gal4, 4930581F22Rik, Rpusd4, Sir2l1, Usp2, Hyou1, ENSMUSG00000111088, Slc37a4, Zpr1, Dlat, Poglut3, Npat, Atm, Acat1, Psma4, AY074887, Fbxo22, Rpp25, Clk3, Neo1,
Smad3, Zfp609, Trip4, Ppib, Rora, Gm47233, Nedd4, Onecut1, Elovl5, Gsta4, Dop1a, Snx14, Snhg5, 9430037G07Rik, Plscr2, Msl2, Dnajc13, Wdr82, Slc38a3, Rbm6, Qrich1, Prkar2a, Ptpn23, Mlh1, Epm2aip1,
Cmc1, Gm17399, Xylb, Trak1, Higd1a, ENSMUSG00000111079, Gm26797, Gm14493, Naa10, ENSMUSG00000082244, Atp7a, Mybl1, Cnnm3, Rnf149, Tpp2, Tex30, Slc39a10, Boll, 1700066M21Rik, 4930558J18Rik, Fam117b, Raph1, Fzd5, Rpe, Fn1,
Apol7d, Cnot9, Usp37, Zfand2b, Dnajb2, Cul3, Spp2, Agap1, Ube2f, Dtymk, D2hgdh, Phlpp1, Gm20753, Kdsr, Acmsd, Elk4, Sox13, Lad1, Tmem9, ENSMUSG00000097113, Rgs2, Dhx9, Abl2, Rc3h1, Suco,
Aldh9a1, Alyref2, ENSMUSG00000091993, ENSMUSG00000094668, Lbr, Lyplal1, Angel2, Ppp2r5a, Slc30a1, 1700034H15Rik, Rcor3, Utp25, Zbtb2, Epm2a, Ltv1, Aig1, Tnfaip3, ENSMUSG00000112405, Arg1, ENSMUSG00000112758, Rnf146, Gm30698, Hint3, Rwdd1, Slc60a2a,
Sec63, Ranbp2, Gm36750, Ddx21, Gm47257, Slc25a16, Pbld1, ENSMUSG00000111941, A930033H14Rik, Ipmk, Mif, Chchd10, Gm47992, Gpx4, Atp5f1d, Sppl2b, Lsm7, Timm13, Gadd45b, Gna11, Pwp1, Nr2c1, Tmcc3, Cradd, Gm34921,
Pawr, E2f7, ENSMUSG00000112246, Rab3ip, ENSMUSG00000112627, Irak3, Kics2, Atp23, Mars1, Shmt2, Coq10a, Esyt1, Gm29585, Morc2a, Tug1, Ap1b1, Ewsr1, Rhbdd3, Xbp1, Tns3, Ddc, Peli1, Gm12050, ENSMUSG00000085665, Rel,
Sh3pxd2b, Zfp62, Maml1, Uqcrq, Hint1, Tnip1, Slc47a1, Mapk7, Cenpv, Tmem107, Snord118, Cntrob, Trappc1, Tnfsfm13, Tnfsf12, Gm12319, Med31, 4930563E22Rik, Sgsm2, Rpa1, Smyd4, Crk, Pigs, Lyrm9, Lgals9,
Mir193a, Crlf3, Taf15, Hnf1b, Acaca, Ggnbp2, Usp32, Cltc, Ypel2, Atp5mc1, Thra, Krt23, Stat5a, 2410004I01Rik, Hexim1, Map3k14, ENSMUSG00000078635, Strada, Prkca, Rpl38, Slc25a19, Tsen54, Caskin2, Galk1, Evpl,
Jmjd6, Mettl23, Mfsd11, Mcrip1, Pycr1, Aspscr1, Gps1, Rfng, Gm11773, Fn3k, Rab10os, Dtnb, Itsn2, Gm3625, Wdcp, Rdh14, Gm47705, Stxbp6, G2e3, Hectd1, Heatr5a, Gm527, Fkbp3, Arf6, ENSMUSG00000052673,
Vcpkmt, Nin, 4930404H11Rik, Pcnx4, Gm8075, Smoc1, Acot4, Ubr7, Gm20604, Gon7, Gm28051, Ppp4r4, Serpina1b, Serpina1c, Serpina1e, Serpina11, Gskip, Ccdc85c, Rcor1, Zfyve21, Mir3073a, Mir3073b, Adss1, Zbtb42, Esyt2,
Gm48079, Pitrm1, Dip2c, Lgals8, Cdk13, H2bc12, H2ac12, ENSMUSG00000104608, Slc17a2, Dusp22, Ripk1, Serpinb6a, Psmg4, ENSMUSG00000114525, Gm10790, Tbc1d7, Nol7, Gm33195, Nhlrc1, Ninj1, Simc1, Higd2a, Nop16, Fgfr4, Slc25a48,
Gm48441, Dapk1, Ptdss1, Mterf3, Tppp, Erap1, Rasa1, Mtx3, Tmem171, Kif2a, 3830408C21Rik, Gpbp1, Snx18, ENSMUSG00000089785, Kcnk5, Kat6b, Vdac2, ENSMUSG00000114349, Tkt, Itih1, Hacl1, Btd, Gm49387, Bmpr1a, Ero1a,
Gm37194, Ipo4, Tgm1, Rabggta, Lats2, Gm49361, Tnfrsf19, Wdfy2, Mir8098, Fndc3a, Abcc4, Ranbp3l, Rai14, Amacr, Trio, Rida, Pop1, Ebag9, Fbxo32, Gm15943, Asap1, Ptp4a3, Them6, Eef1d, Tigd5,
Ccdc166, Parp10, Grina, Gpaa1, Hgh1, Txn2, Tst, Sco2, Nckap5l, Larp4, ENSMUSG00000100084, Zfp740, Hmox2, Ppl, Snn, Snai2, Tmem191, Ranbp1, Trmt2a, Ap2m1, Pak2, Pcyt1a, Tfrc, Rubcn, Fyttd1
